Gene set: Syntrophin complex
Species: Homo sapiens
Database: Enrichr library Jensen COMPARTMENTS
Set type: proteins located in a subcellular compartment
Resource: http://compartments.jensenlab.org/

Genes (126):
SSPN, MPP3, MLC1, GRIK4, MPDZ, SGCD, SENP1, MAP1S, DTNB, UTRN, PLEKHA2, SNTB1, AQP4, PRX, HOXC4, TNMD, DLG5, DLG3, DVL3, AQP1, SOS1, GAS2, LIN7A, ANXA6, DLG2,
NDUFS3, KCNJ4, NEDD4, SDCBP, MAST2, EFNA1, WASHC5, SEMA6C, CNMD, IL1RAP, TJP1, ANK3, SHANK1, PLEC, MAGED1, CALM2, TAMALIN, ABCA1, SLC4A7, CTSZ, NDUFV2, CASK, PLEKHA1, SCN4A, LRRC7,
TRIM72, MAGEE1, KCNJ12, DYTN, ADAM21, KIF5A, PLEK, AGRN, CBFA2T2, PDZD2, DAG1, SHANK3, NAV1, RAPSN, TRPV2, SNTG1, PPP1R9A, PALS2, ACTN2, MPP2, MAGI2, SNX27, CALM1, TPTE, CALM3,
DRP2, ATP2B4, ADRA1D, KCNJ10, STON2, NOS1, XK, APBA1, SNTA1, LDB3, DLG1, PDZK1, RGS12, NIPA1, NHERF2, MAGI3, DYSF, NHERF1, DNM2, DGKZ, SCN5A, CBFA2T3, DLG4, PDLIM3, AQP6,
SRL, CAMK2A, RGS3, EPHA4, LIN7C, GOPC, MCPH1, CAPN3, DMD, SCRIB, CAV3, MUSK, SNTB2, MARCKS, SGCG, BGN, DTNA, KCNJ16, SGCA, ABLIM1, LAMA2, GRB2, ERBIN, MAST3, SNTG2,
TRPC1
